THRA (thyroid hormone receptor alpha)
Homo sapiens, ChEA3 tissue library, innate immunity

Content: genes co-expressed with the factor in samples of this tissue

Co-expressed genes (300):
EPB41L1, SH3RF3, ITPKB, SYNGR1, LINGO1, ATN1, CAMSAP1, LTBP3, DOCK3, LRRC8A, GPC4, PIK3R2, CTIF, MAST2, SPTBN2, SSBP3, MTCL2, TEAD3, KCNA2, SOX13, AGO1, NACC2, CHRNA3, CIZ1, NUMBL,
ANKRD13B, FAM131B, STXBP1, SORT1, STX1B, ANKRD6, SEZ6L2, MEGF8, TIMP2, DRAXIN, FEM1B, HIPK2, HDLBP, MXI1, TMEM151A, SIPA1L2, SOX12, DAG1, ASB1, PTPRA, PBX3, FOXK2, C1orf226, CELSR1, PRRC2B,
MRTFB, APBB2, ARHGAP35, CLSTN3, B4GAT1, PIP4K2B, ATP9A, ZBTB12, VAT1, IFT140, PRXL2A, AMIGO1, SMARCC2, SLC4A8, ALDH5A1, CORO1C, EPN2, FHL1, IQCE, TTC3, NUMA1, BACE1, BTRC, DENND2B, UBE4B,
APBB1, BBS2, RTN4, SYNGAP1, XPR1, FAIM2, B4GALT2, SS18L1, VKORC1L1, TRIM33, SPTBN4, RAB6B, MTSS2, NXPH4, SOCS7, ENC1, ZNF664, ZSCAN18, SBK1, CLSTN1, SPIRE1, RRAGD, SETD5, SMARCA4, DLG4,
GNAS, TMEM59L, RHOBTB2, ZHX3, USP22, EIF4G3, C11orf87, DPYSL3, MINDY2, MAPT, SPTAN1, SLC9D1, ARHGAP33, PDZD4, ZMIZ1, TUBB4A, NNAT, LLGL1, CACNG7, FGFR1, NLGN3, ATAT1, TTC28, HERC2, PODXL2,
OTUB2, NSG2, KAT6B, BRSK2, RAB3A, GNAO1, ARHGEF9, SEPTIN3, JPH4, RETREG1, CNOT12, ADGRB2, ZC3H13, TMCC1, GDAP1L1, CEND1, FARP1, CNTFR, ZNF229, GRIK5, KLHDC10, LRRC4B, CSPG5, NR2F2, SLC22A17,
PJA1, PIANP, CTXN1, SRCIN1, VAT1L, SYT13, LMTK3, LHFPL4, PCGF2, CRMP1, ADGRL1, ZNF853, STMN2, APLP1, KALRN, NINL, SMIM10L2A, AP2B1, LNPK, CASTOR3P, PSD2, EFNB3, ARHGEF7, EXD2, CACNA1C,
SEPTIN5, RERE, ATP1A3, KCNQ2, PRR36, ZMYM3, DPYSL5, DIRAS1, MORN4, TUB, RP5-1187M17.10, CDC42BPB, SOX2, STRN4, CAPN5, NCAN, PKIA, CASKIN1, APC2, RTL6, ASIC1, MAPK8IP1, FAM171A2, KIF3C, SV2A,
REEP1, CORO2B, MARCHF4, GPM6A, L1CAM, NKAIN1, TTC9, ZRANB1, BRSK1, TMEM163, B4GALNT4, ARFGEF3, RP11-382A20.3, BBS1, SALL2, TRIO, ABAT, ATCAY, AC005943.2, FBXL16, KCNIP1, GNA11, RGMA, RGS8, CACNG4,
PALM, PLCG1, SPRY1, CNIH2, NYAP1, PCSK1N, UBXN7, CPE, B3GAT1, SPTBN1, ACTL6B, SLC6A17, CNTNAP4, CCDC184, MAGED4, CBLN1, STOX2, NDRG4, TUBB2B, DAB2IP, ST8SIA2, CTTN, ATP6V1G2, ADCYAP1, UCHL1,
APBA2, RGMB, ISLR2, DNER, ENO2, NFIX, IMPACT, SLC17A6, PPME1, TRIM67, ELFN2, OLFM1, IRX1, STMN4, TMEM178A, SEMA5B, APBA1, MSL1, ZFYVE9, POU3F3, CALB2, GPRASP2, SLC35E2B, KLF7, ST13,
DMTN, SIX2, TFAP2B, NLGN2, CLIP3, NRXN2, DCHS1, SNCAIP, NUDT3, IRX2-DT, TSPAN11, NREP, SYT7, SDC3, CHD5, PNMA8B, MLC1, RALGPS1, TMEM35A, ARHGAP21, IRX2, DCTN1, PTPN5, ARHGEF37, KLHDC8A
